Organism: Danio rerio
Source: Alliance of Genome Resources disease annotations
Evidence codes: IEA electronic annotation; TAS traceable author statement

Associated genes (16):
- plekhm1 (pleckstrin homology and RUN domain containing M1): implicated via orthology, IEA based on PLEKHM1 (Hsa)
- csf1a (colony stimulating factor 1a (macrophage)): implicated via orthology, IEA based on Csf1 (Mmu), Csf1 (Rno)
- clcn4 (Cl-/H+ antiporter 4): implicated via orthology, IEA based on GEF1 (Sce)
- csf1b (colony stimulating factor 1b (macrophage)): implicated via orthology, IEA based on Csf1 (Mmu), Csf1 (Rno)
- clcn3 (Cl-/H+ antiporter 3): implicated via orthology, IEA based on GEF1 (Sce)
- mitfa (melanocyte inducing transcription factor a): implicated via orthology, IEA based on Mitf (Mmu)
- ghra (growth hormone receptor a): marker via orthology, IEA based on Ghr (Rno)
- lrp6 (low density lipoprotein receptor-related protein 6): implicated via orthology, IEA based on LRP6 (Hsa)
- mitfb (melanocyte inducing transcription factor b): implicated via orthology, IEA based on Mitf (Mmu)
- clcn7 (Cl-/H+ antiporter 7): implicated, TAS PMID:30867839
- lrrk1 (leucine-rich repeat kinase 1): implicated via orthology, IEA based on Lrrk1 (Mmu)
- ghrb (growth hormone receptor b): marker via orthology, IEA based on Ghr (Rno)
- cahz (carbonic anhydrase): implicated via orthology, IEA based on CA2 (Hsa)
- slc4a2a (solute carrier family 4 member 2a): implicated via orthology, IEA based on SLC4A2 (Hsa)
- slc4a2b (solute carrier family 4 member 2b): implicated via orthology, IEA based on SLC4A2 (Hsa)
- ca2 (carbonic anhydrase 2): implicated via orthology, IEA based on CA2 (Hsa)

Further genes annotated to more specific terms (15):
- atp6v0a2a (ATPase H+ transporting V0 subunit a2a)
- atp6v0a1b (ATPase H+ transporting V0 subunit a1b)
- si:ch73-173p19.2 (si:ch73-173p19.2)
- tnfsf11 (TNF superfamily member 11)
- tnfrsf11a (tumor necrosis factor receptor superfamily, member 11a, NFKB activator)
- csf1ra (colony stimulating factor 1 receptor, a)
- ostm1 (osteoclastogenesis associated transmembrane protein 1)
- atp6v0a1a (ATPase H+ transporting V0 subunit a1a)
- lrp5 (low density lipoprotein receptor-related protein 5)
- ikbkg (inhibitor of nuclear factor kappa B kinase regulatory subunit gamma)
- snx10b (sorting nexin 10b)
- tcirg1b (T cell immune regulator 1, ATPase H+ transporting V0 subunit a3b)
- atp6v0a2b (ATPase H+ transporting V0 subunit a2b)
- tcirg1a (T cell immune regulator 1, ATPase H+ transporting V0 subunit a3a)
- snx10a (sorting nexin 10a)

Disease: osteopetrosis
An osteosclerosis that has material basis in lack of bone resorption which results in abnormally hard and brittle bones.
Identifier: DOID:13533
Synonyms: Albers Schoenberg disease; Albers Schonberg Disease; Albers Schönberg disease; Congenital Osteopetrosis; marble bone; Marble Bone Disease
Parent terms: is a osteosclerosis
Child terms with annotated genes: CSF1R-related brain malformation and osteopetrosis (1); Worth syndrome (1); ectodermal dysplasia and immunodeficiency 1 (1); autosomal dominant osteopetrosis 1 (1); autosomal dominant osteopetrosis 2 (1); autosomal recessive osteopetrosis 5 (1); autosomal recessive osteopetrosis 8 (2); autosomal recessive osteopetrosis 3 (2); autosomal recessive osteopetrosis 1 (7); autosomal recessive osteopetrosis 2 (1); autosomal recessive osteopetrosis 4 (1); autosomal recessive osteopetrosis 6 (1); autosomal recessive osteopetrosis 7 (1)
